Set: acute inflammatory response
Species: Homo sapiens
Database: Harmonizome dataset GO Biological Process Annotations 2015
Description: Inflammation which comprises a rapid, short-lived, relatively uniform response to acute injury or antigenic challenge and is characterized by accumulations of fluid, plasma proteins, and granulocytic leukocytes. An acute inflammatory response occurs within a matter of minutes or hours, and either resolves within a few days or becomes a chronic inflammatory response. (Gene Ontology, GO_0002526)
Link: http://amigo.geneontology.org/amigo/term/GO:0002526
Set type: biological process

Genes (62):
- APOA2 (apolipoprotein A2)
- AHSG (alpha 2-HS glycoprotein)
- NUPR1 (nuclear protein 1, transcriptional regulator)
- PTGES (prostaglandin E synthase)
- IL6 (interleukin 6)
- REG3A (regenerating family member 3 alpha)
- CD163 (CD163 molecule)
- ACVR1 (activin A receptor type 1)
- SIGIRR (single Ig and TIR domain containing)
- APCS (amyloid P component, serum)
- OPRM1 (opioid receptor mu 1)
- PRCP (prolylcarboxypeptidase)
- F8 (coagulation factor VIII)
- LBP (lipopolysaccharide binding protein)
- SERPINA1 (serpin family A member 1)
- CXCR2 (C-X-C motif chemokine receptor 2)
- SAA4 (serum amyloid A4, constitutive)
- FN1 (fibronectin 1)
- STAT3 (signal transducer and activator of transcription 3)
- TNFSF4 (TNF superfamily member 4)
- IL1RN (interleukin 1 receptor antagonist)
- TACR1 (tachykinin receptor 1)
- ASS1 (argininosuccinate synthase 1)
- PTGER3 (prostaglandin E receptor 3)
- VCAM1 (vascular cell adhesion molecule 1)
- GATA3 (GATA binding protein 3)
- ADRA2A (adrenoceptor alpha 2A)
- SAA2 (serum amyloid A2)
- CRP (C-reactive protein)
- MRGPRX1 (MAS related GPR family member X1)
- S100A8 (S100 calcium binding protein A8)
- REG3G (regenerating family member 3 gamma)
- CEBPA (CCAAT enhancer binding protein alpha)
- IL1B (interleukin 1 beta)
- OGG1 (8-oxoguanine DNA glycosylase)
- DEFB1 (defensin beta 1)
- KL (klotho)
- SERPINA3 (serpin family A member 3)
- ORM1 (orosomucoid 1)
- VNN1 (vanin 1)
- F12 (coagulation factor XII)
- NPFF (neuropeptide FF-amide peptide precursor)
- UGT1A1 (UDP glucuronosyltransferase family 1 member A1)
- TSC2 (TSC complex subunit 2)
- MBL2 (mannose binding lectin 2)
- IL22 (interleukin 22)
- INS (insulin)
- ITIH4 (inter-alpha-trypsin inhibitor heavy chain 4)
- STAT5B (signal transducer and activator of transcription 5B)
- F2 (coagulation factor II, thrombin)
- IL6R (interleukin 6 receptor)
- CEBPB (CCAAT enhancer binding protein beta)
- PLSCR1 (phospholipid scramblase 1)
- ORM2 (orosomucoid 2)
- B4GALT1 (beta-1,4-galactosyltransferase 1)
- HP (haptoglobin)
- SERPINF2 (serpin family F member 2)
- ELANE (elastase, neutrophil expressed)
- ICAM1 (intercellular adhesion molecule 1)
- APOL2 (apolipoprotein L2)
- SAA1 (serum amyloid A1)
- IL1A (interleukin 1 alpha)
